Transcription factor: POU6F1 (POU class 6 homeobox 1)
Species: Homo sapiens
Database: ChEA3 tissue library, lymphatic
Content: genes co-expressed with the factor in samples of this tissue

Co-expressed genes (300):
DPEP2, IL11RA, JMJD7-PLA2G4B, CBX7, ANKK1, FHIP2B, PHF1, MAP4K2, MLLT6, RASA3, PCSK7, CYTH1, NLRP1, ZBTB4, MRNIP, GDPD3, RASAL3, TNK1, MECP2, KHNYN, FNBP4, FCHSD1, SETD1B, SAFB2, NTN5,
PIANP, TSPYL2, STIMATE-MUSTN1, EEIG1, KMT2B, HPCAL4, TNK2, ASXL1, PLA2G4B, CAPRIN2, CDKN1B, BICRA, LFNG, FLYWCH1, JADE2, ZNF783, ANKHD1, NLRC5, FAM229A, PBXIP1, ZNF276, DNHD1, EML3, IKBKB, PBX4,
ARHGEF1, HCG4P11, TMEM86B, NPHP3, NFKB2, RASGRP2, PHF12, SFI1, MAP3K14, KLF2, FBRSL1, SAP25, MARCHF9, ERCC5, ARHGAP45, NLGN3, PLEKHG2, LETMD1, ZBTB40, BTN3A1, TRAF1, CSNK1G2, LRCH4, ARRDC2, CRYBG1,
PIP4P1, CACNA1I, ZC3H12D, PCNX2, ZFP36L2, IRF3, PRKD2, TAFAZZIN, GIGYF1, ANKMY1, CARNS1, RAB11FIP4, RXRB, RNF44, MTX3, NFATC2, RAPGEF1, ANO9, LENG8, TRADD, FMNL1, POFUT2, RALGDS, HABP4, PRSS53,
ENO2, GABBR1, RP4-816N1.8, PIK3IP1, PNRC1, ZNF76, CEP120, FBXO44, ACVR1C, BAIAP3, RASA4CP, TMC8, FAM193B, RPS15P9, GPRASP1, TPT1P7, CAPS, ALOX12, UNKL, MSL3, SEMA4D, FBRS, SF1, SIN3B, RP11-553L6.3,
AKAP8, DCAF15, SECISBP2, SIDT2, CCDC88B, ZBTB25, STX16-NPEPL1, CRTC2, MARF1, INO80E, TUBGCP6, REXO1, FBXW4, AHSA2P, TGFB1, OGA, ANKRD23, ANKRD13D, BBS5, MAP3K10, TRIM66, KDM6B, CHKB, GPR155, STAT5A,
SH2D3A, UBAP1L, DNAH1, PNMA3, IFFO1, SLC12A9, HERPUD2, FRS3, AKAP17A, TEKTIP1, PLK3, VMAC, HECA, SFSWAP, R3HDM4, RP11-274B21.4, GOLGA2P5, DUSP16, PER1, NSMCE3, CCDC88C, RP11-274B21.3, SLFN14, MINK1, FOXP3,
LARGE2, KAT2B, ZNF548, PARVG, CAPN10, INPP5E, NKTR, LMTK3, GOLGA1, GDPD5, CNOT6L, TADA2B, CNNM3, ZNF831, ZRSR2, DDX51, PRR14, RNF166, PIGG, HLA-F, BTN3A3, BTN2A1, MTCO1P54, ENTPD4, PRR12,
RUNX3, TTC12, PARP12, SGSM2, SH3YL1, STX16, SYTL1, VAMP4, VAMP2, PLXNA3, SIGIRR, NR3C2, P2RY10, NISCH, SYNGAP1, BCL9L, DENND4B, CENATAC, USP36, SIRAL2, SKI, CC2D1B, MCL1, MAGEE1, TYSND1,
LEMD2, PHKG1P2, CCDC17, TNRC6A, ADGRB1, TRAV3, WNT10B, CXCR4, EHBP1L1, LPAR2, SRRM2, IQCN, CBFA2T2, PI4KAP2, CLK1, RGCC, SIRT7, SIPA1, GGT7, MTERF4, PHF11, PPP1R12C, GMEB2, BRD9, BRD4,
CTD-2073O6.1, CCR4, CSNK1D, CPSF7, NSUN5P1, TRAV35, ZSCAN18, FZR1, ZNF394, ORAI1, RGPD1, PPP3CB, SBF1, PRRC2B, ABHD17A, OR52N4, SH2B1, MIA, HIP1R, VIPR1, RP11-757O6.6, CALY, MPPE1, SIDT1, CCDC154,
RP11-192H23.4, SUN2, IRAK4, ITSN2, PHF10, RNF220, MRI1, SIK3, RP11-311P8.2, C17orf107, RP11-693N9.2, MEF2D, PAN2, EVL, PACS1, CD6, VPS37B, P4HTM, RP11-686D22.10, RBM6, CRTC3, RHD, SNRNP70, GRIN3B, UBQLNL
